Phenotype: ascaroside biosynthesis defective
Species: Caenorhabditis elegans
Database: WormBase phenotype annotations
Description: Animals lack the ability to produce ascarosides that are capable of being produced in control animals.
Identifier: WBPhenotype:0002052
Parent terms: is a ascaroside biosynthesis variant

Genes whose perturbation gives this phenotype (4):
- acox-1.1 (Acyl-coenzyme A oxidase acox-1.1): (allele) WBPaper00046550
- acox-1.2 (Acyl-coenzyme A oxidase acox-1.2): (allele) WBPaper00046550
- acox-1.3 (Acyl-coenzyme A oxidase acox-1.3): (allele) WBPaper00046550
- daf-22 (Non-specific lipid-transfer protein-like 2): (allele) WBPaper00040624
